# GOBP_POSITIVE_REGULATION_OF_P38MAPK_CASCADE

Organism: Mus musculus
Source: MSigDB 2026.2.Mm, GO biological process

positive regulation of p38MAPK cascade

Members (31):
Mink1, Gadd45g, Cmtm7, Hand2, Oprk1, Stk39, Mfhas1, Ager, Rell1, Rell2, Zc3h12a, Lep, Gadd45a, Spi1, Ccr2, Gsn, Sash1, Sphk1, Bmp2, Map3k5, Gdf6, Ptger2, Il1b, Map3k4, Map3k3,
Met, Pja2, Kcnn4, Gadd45b, Dsc2, Bmp4

Exact source: GO:1900745
